# endoplasmic reticulum N-glycan trimming

Organism: Mus musculus
Source: Gene Ontology annotations
Aspect: biological process
Evidence codes: IEA electronic annotation; ISO sequence orthology

The trimming, in the ER, of the protein newly attached N-glycan by glucosidases and mannosidases to produce high mannose-type N-glycans.

Genes annotated directly (1):
- Man1b1 (mannosidase, alpha, class 1B, member 1): involved in, IEA; ISO

Identifier: GO:0140277
Synonyms: ER N-glycan trimming
Parent terms: is a N-glycan processing
